Organism: Xenopus tropicalis
Source: Alliance of Genome Resources disease annotations
Evidence codes: IEA electronic annotation

Associated genes (1):
- trpv3 (transient receptor potential cation channel, subfamily V, member 3): implicated via orthology, IEA based on TRPV3 (Hsa)

Disease: focal nonepidermolytic palmoplantar keratoderma 2
A focal nonepidermolytic palmoplantar keratoderma that has material basis in heterozygous mutation in the TRPV3 gene on chromosome 17p13.2.
Identifier: DOID:0111711
Synonyms: FNEPPK2
Parent terms: is a autosomal dominant disease; is a focal nonepidermolytic palmoplantar keratoderma
